Organism: Canis lupus familiaris
Source: Gene Ontology annotations
Aspect: biological process
Evidence codes: IBA biological aspect of ancestor

Genes annotated directly (1):
- SLC17A5 (solute carrier family 17 member 5): involved in, IBA

GO term: sialic acid transport
The directed movement of sialic acid into, out of or within a cell, or between cells, by means of some agent such as a transporter or pore.
Identifier: GO:0015739
Parent terms: is a carboxylic acid transport
